Organism: Mus musculus
Source: Alliance of Genome Resources disease annotations
Evidence codes: IEA electronic annotation

Associated genes (1):
- Tg (thyroglobulin): implicated via orthology, IEA based on TG (Hsa)

Disease: thyroid dyshormonogenesis 3
A familial thyroid dyshormonogenesis that has material basis in homozygous or compound heterozygous mutation in TG on chromosome 8q24.22.
Identifier: DOID:0112187
Synonyms: congenital hypothyroidism due to dyshormonogenesis 3; genetic defect in thyroid hormonogenesis 3; IODOTYROSYL COUPLING DEFECT; TDH3
Parent terms: is a autosomal recessive disease; is a familial thyroid dyshormonogenesis
